Organism: Homo sapiens
Source: miEAA, GO Annotations indirect mature

microRNAs (1313):
hsa-miR-892c-5p hsa-miR-24-3p hsa-miR-363-3p hsa-miR-761 hsa-miR-4660 hsa-miR-1303 hsa-miR-7156-3p hsa-miR-4804-3p hsa-miR-181c-5p hsa-miR-205-5p hsa-miR-4802-5p hsa-miR-4789-3p hsa-miR-548f-5p hsa-miR-92b-3p hsa-miR-7152-5p hsa-miR-676-3p hsa-miR-93-5p hsa-miR-559 hsa-miR-1288-5p hsa-miR-519d-5p hsa-miR-4796-3p hsa-miR-141-3p hsa-miR-4760-3p hsa-miR-6721-5p hsa-miR-520e-3p
hsa-miR-1294 hsa-miR-651-3p hsa-miR-1292-3p hsa-miR-523-5p hsa-miR-4270 hsa-miR-381-3p hsa-miR-431-5p hsa-miR-1301-3p hsa-miR-558 hsa-miR-148a-3p hsa-miR-3180-5p hsa-miR-4470 hsa-miR-6811-5p hsa-miR-30c-1-3p hsa-miR-148b-3p hsa-miR-6748-5p hsa-miR-5587-5p hsa-miR-6807-5p hsa-miR-216a-3p hsa-miR-6088 hsa-miR-4429 hsa-miR-3666 hsa-miR-6802-3p hsa-miR-504-5p hsa-miR-646
hsa-miR-3529-3p hsa-miR-216b-5p hsa-miR-6848-3p hsa-miR-631 hsa-miR-130a-5p hsa-miR-188-5p hsa-miR-4477a hsa-miR-873-5p hsa-miR-4471 hsa-miR-7110-3p hsa-miR-133b hsa-miR-302a-3p hsa-miR-3117-5p hsa-miR-4693-3p hsa-miR-4275 hsa-miR-6776-3p hsa-miR-548ah-3p hsa-miR-6804-5p hsa-miR-6866-3p hsa-miR-4495 hsa-miR-548b-5p hsa-miR-4659a-5p hsa-miR-657 hsa-miR-4685-3p hsa-miR-629-3p
hsa-miR-1270 hsa-miR-17-5p hsa-miR-4742-3p hsa-miR-6506-5p hsa-miR-4667-3p hsa-miR-6815-3p hsa-miR-5047 hsa-miR-365a-3p hsa-miR-7162-3p hsa-miR-376c-3p hsa-miR-7847-3p hsa-miR-132-3p hsa-miR-20a-5p hsa-miR-3065-3p hsa-miR-6132 hsa-miR-6740-5p hsa-miR-2054 hsa-miR-4426 hsa-miR-4314 hsa-miR-518b hsa-miR-483-3p hsa-miR-4707-3p hsa-miR-4762-3p hsa-miR-200b-3p hsa-miR-6855-5p
hsa-miR-6727-3p hsa-miR-676-5p hsa-miR-208a-5p hsa-miR-548j-3p hsa-miR-5700 hsa-miR-3185 hsa-miR-379-3p hsa-miR-192-3p hsa-miR-3188 hsa-miR-4473 hsa-miR-2392 hsa-miR-3173-5p hsa-miR-33a-5p hsa-miR-6799-3p hsa-miR-3614-3p hsa-miR-4687-5p hsa-miR-3148 hsa-miR-6758-5p hsa-miR-30b-3p hsa-miR-548p hsa-miR-652-3p hsa-miR-3126-3p hsa-miR-6875-3p hsa-miR-374a-5p hsa-miR-518e-5p
hsa-miR-609 hsa-miR-6894-5p hsa-miR-3152-5p hsa-miR-552-3p hsa-miR-5580-5p hsa-miR-519b-5p hsa-miR-1251-3p hsa-miR-493-5p hsa-miR-6890-5p hsa-miR-6731-5p hsa-miR-6780a-3p hsa-miR-508-5p hsa-miR-1307-3p hsa-miR-31-3p hsa-miR-214-3p hsa-miR-548c-5p hsa-miR-4327 hsa-miR-3163 hsa-miR-18a-3p hsa-miR-3978 hsa-miR-6769b-5p hsa-miR-4763-3p hsa-miR-4666b hsa-miR-504-3p hsa-miR-21-5p
hsa-miR-4296 hsa-miR-181b-2-3p hsa-miR-4698 hsa-miR-1250-5p hsa-miR-1207-3p hsa-miR-3175 hsa-miR-520d-3p hsa-miR-6845-3p hsa-miR-4797-3p hsa-miR-503-5p hsa-miR-6728-5p hsa-miR-301a-5p hsa-miR-545-3p hsa-miR-198 hsa-miR-4703-3p hsa-miR-3689c hsa-miR-5681a hsa-miR-4293 hsa-miR-212-3p hsa-miR-1204 hsa-miR-361-5p hsa-miR-181a-5p hsa-miR-6833-5p hsa-miR-1298-3p hsa-miR-3150a-3p
hsa-miR-320c hsa-miR-8059 hsa-miR-22-5p hsa-miR-181d-5p hsa-miR-4735-5p hsa-miR-549a-3p hsa-miR-3662 hsa-miR-151a-5p hsa-miR-4709-5p hsa-miR-513c-3p hsa-miR-4720-3p hsa-miR-1233-3p hsa-miR-3615 hsa-miR-4769-3p hsa-miR-548u hsa-miR-125b-5p hsa-miR-451b hsa-miR-6836-5p hsa-miR-1468-3p hsa-miR-5009-3p hsa-miR-134-3p hsa-miR-6773-3p hsa-miR-5696 hsa-miR-496 hsa-miR-6130
hsa-miR-6772-5p hsa-miR-221-5p hsa-miR-6888-3p hsa-miR-6872-3p hsa-miR-518f-3p hsa-miR-548am-5p hsa-miR-3929 hsa-miR-539-5p hsa-miR-4524a-5p hsa-miR-26a-5p hsa-miR-5194 hsa-miR-8060 hsa-miR-509-3-5p hsa-miR-208a-3p hsa-miR-5585-3p hsa-miR-23a-5p hsa-miR-219a-2-3p hsa-miR-6720-5p hsa-miR-642a-5p hsa-miR-1253 hsa-miR-6754-5p hsa-miR-122-5p hsa-miR-4700-3p hsa-miR-185-3p hsa-miR-6780b-3p
hsa-miR-519c-5p hsa-miR-616-5p hsa-miR-6730-5p hsa-miR-221-3p hsa-miR-3620-3p hsa-miR-1273h-3p hsa-miR-3155a hsa-miR-1304-3p hsa-miR-526a-5p hsa-miR-1291 hsa-miR-124-5p hsa-miR-4775 hsa-miR-5692b hsa-miR-223-5p hsa-miR-7106-5p hsa-miR-425-5p hsa-miR-487a-3p hsa-miR-6751-5p hsa-miR-6816-5p hsa-miR-4257 hsa-miR-4538 hsa-miR-4722-5p hsa-miR-7151-3p hsa-miR-485-5p hsa-miR-3123
hsa-miR-4776-3p hsa-miR-378b hsa-miR-6513-5p hsa-miR-132-5p hsa-miR-424-5p hsa-miR-6880-5p hsa-miR-4328 hsa-miR-548az-5p hsa-miR-608 hsa-miR-548h-3p hsa-miR-384 hsa-miR-1193 hsa-miR-193b-3p hsa-miR-4723-3p hsa-miR-1827 hsa-miR-5006-3p hsa-miR-6842-3p hsa-miR-4764-3p hsa-miR-145-5p hsa-miR-8069 hsa-miR-6797-5p hsa-miR-4722-3p hsa-miR-3679-5p hsa-miR-4656 hsa-miR-8080
hsa-miR-4719 hsa-miR-98-3p hsa-miR-6868-5p hsa-miR-6834-3p hsa-miR-185-5p hsa-miR-548as-3p hsa-miR-548as-5p hsa-miR-6866-5p hsa-miR-377-5p hsa-miR-134-5p hsa-miR-3150b-5p hsa-miR-5192 hsa-miR-934 hsa-miR-367-3p hsa-miR-4682 hsa-miR-599 hsa-miR-670-3p hsa-miR-92a-2-5p hsa-miR-3618 hsa-miR-410-3p hsa-let-7a-5p hsa-miR-6715b-3p hsa-miR-376a-3p hsa-miR-3127-3p hsa-miR-6825-5p
hsa-miR-10a-3p hsa-miR-7109-3p hsa-miR-3690 hsa-miR-1909-5p hsa-miR-203a-5p hsa-miR-6859-5p hsa-miR-4525 hsa-miR-548ad-5p hsa-miR-125a-5p hsa-miR-665 hsa-miR-127-5p hsa-miR-340-3p hsa-miR-409-5p hsa-miR-4487 hsa-miR-3680-5p hsa-miR-6867-5p hsa-miR-133a-3p hsa-miR-6756-5p hsa-miR-487b-5p hsa-miR-6728-3p hsa-miR-6893-3p hsa-miR-136-5p hsa-miR-1249-3p hsa-miR-193b-5p hsa-miR-658
hsa-miR-4665-5p hsa-miR-4517 hsa-miR-6787-3p hsa-miR-548ae-3p hsa-miR-3196 hsa-miR-938 hsa-miR-4252 hsa-miR-8084 hsa-miR-766-5p hsa-miR-3920 hsa-miR-548ah-5p hsa-miR-3619-5p hsa-miR-7113-3p hsa-miR-6732-5p hsa-miR-1247-3p hsa-miR-514a-5p hsa-miR-509-5p hsa-miR-4638-3p hsa-miR-4290 hsa-miR-8073 hsa-miR-200a-3p hsa-miR-4307 hsa-miR-6515-5p hsa-miR-5197-3p hsa-miR-7977
hsa-let-7g-3p hsa-miR-30e-3p hsa-miR-4648 hsa-miR-19b-3p hsa-miR-548g-5p hsa-miR-622 hsa-miR-548g-3p hsa-miR-512-5p hsa-miR-6883-5p hsa-miR-25-3p hsa-miR-564 hsa-miR-574-5p hsa-miR-4311 hsa-miR-5681b hsa-miR-7851-3p hsa-miR-541-3p hsa-miR-577 hsa-miR-6738-5p hsa-miR-454-5p hsa-miR-4747-3p hsa-miR-325 hsa-miR-3155b hsa-miR-487b-3p hsa-miR-155-5p hsa-miR-4740-3p
hsa-miR-186-5p hsa-miR-451a hsa-miR-8066 hsa-miR-323a-3p hsa-miR-484 hsa-miR-3145-3p hsa-miR-29a-3p hsa-miR-664b-3p hsa-miR-1915-3p hsa-miR-6076 hsa-miR-4652-5p hsa-miR-548b-3p hsa-miR-6798-5p hsa-miR-5691 hsa-miR-583 hsa-miR-6741-3p hsa-miR-6516-3p hsa-miR-519a-3p hsa-miR-6771-3p hsa-miR-4437 hsa-miR-6769a-5p hsa-miR-324-3p hsa-miR-4647 hsa-miR-4478 hsa-miR-6801-5p
hsa-miR-299-5p hsa-miR-4319 hsa-miR-654-5p hsa-miR-760 hsa-miR-624-3p hsa-miR-370-3p hsa-miR-3194-3p hsa-miR-4497 hsa-miR-4729 hsa-miR-9-5p hsa-miR-4714-5p hsa-miR-30b-5p hsa-miR-520c-3p hsa-miR-543 hsa-miR-548x-3p hsa-miR-34a-5p hsa-miR-874-3p hsa-miR-6127 hsa-miR-605-3p hsa-miR-301b-5p hsa-miR-7111-3p hsa-miR-5689 hsa-miR-373-5p hsa-miR-548y hsa-miR-3975
hsa-miR-302e hsa-miR-27a-3p hsa-miR-6882-3p hsa-miR-4728-5p hsa-miR-1244 hsa-miR-6747-5p hsa-miR-4695-3p hsa-miR-6783-3p hsa-let-7a-2-3p hsa-miR-28-5p hsa-miR-4662a-5p hsa-miR-4422 hsa-miR-744-5p hsa-miR-1272 hsa-miR-337-3p hsa-miR-1275 hsa-miR-557 hsa-miR-585-3p hsa-miR-519c-3p hsa-miR-6817-3p hsa-miR-6832-3p hsa-miR-552-5p hsa-miR-4772-3p hsa-miR-4761-5p hsa-miR-6077
hsa-miR-3143 hsa-miR-487a-5p hsa-miR-1293 hsa-miR-2681-5p hsa-miR-548w hsa-miR-142-3p hsa-miR-372-3p hsa-miR-6849-3p hsa-miR-6812-5p hsa-miR-5010-5p hsa-miR-326 hsa-miR-3153 hsa-miR-5000-5p hsa-miR-369-3p hsa-miR-5002-5p hsa-miR-378a-5p hsa-miR-7112-5p hsa-miR-376a-5p hsa-miR-625-5p hsa-miR-548aj-3p hsa-miR-6884-3p hsa-miR-944 hsa-miR-30a-5p hsa-miR-582-5p hsa-miR-6734-3p
hsa-miR-4490 hsa-miR-16-1-3p hsa-miR-618 hsa-miR-331-5p hsa-miR-152-3p hsa-miR-1233-5p hsa-miR-887-5p hsa-miR-4469 hsa-miR-6803-5p hsa-miR-6763-5p hsa-miR-4504 hsa-miR-3124-5p hsa-miR-100-3p hsa-miR-8076 hsa-miR-6792-3p hsa-miR-6874-5p hsa-miR-7705 hsa-miR-4537 hsa-miR-7109-5p hsa-miR-6842-5p hsa-miR-2116-3p hsa-miR-202-3p hsa-miR-6069 hsa-miR-23a-3p hsa-miR-580-3p
hsa-miR-3973 hsa-miR-548bb-3p hsa-miR-7110-5p hsa-miR-518f-5p hsa-miR-766-3p hsa-miR-520c-5p hsa-miR-3689d hsa-miR-4713-5p hsa-miR-4756-5p hsa-miR-4488 hsa-miR-29c-5p hsa-miR-548ak hsa-miR-92a-3p hsa-miR-4418 hsa-miR-511-3p hsa-miR-603 hsa-miR-6837-3p hsa-miR-4476 hsa-miR-3135b hsa-miR-1255b-2-3p hsa-miR-3924 hsa-miR-1250-3p hsa-miR-7160-5p hsa-miR-6817-5p hsa-miR-3659
hsa-miR-4747-5p hsa-miR-6783-5p hsa-miR-671-5p hsa-miR-4491 hsa-miR-6827-3p hsa-miR-6769b-3p hsa-miR-4420 hsa-miR-6715a-3p hsa-miR-380-3p hsa-miR-1185-5p hsa-miR-6722-3p hsa-miR-4632-3p hsa-miR-6785-5p hsa-miR-383-3p hsa-miR-595 hsa-miR-466 hsa-miR-3125 hsa-miR-6822-5p hsa-miR-940 hsa-miR-106a-3p hsa-miR-939-5p hsa-miR-7856-5p hsa-miR-3119 hsa-miR-223-3p hsa-miR-6086
hsa-miR-6749-3p hsa-miR-6733-3p hsa-miR-4482-5p hsa-miR-432-3p hsa-miR-193a-3p hsa-miR-4483 hsa-miR-3147 hsa-miR-450b-5p hsa-miR-6133 hsa-miR-6881-3p hsa-miR-4633-3p hsa-miR-4276 hsa-miR-571 hsa-miR-6858-3p hsa-miR-6795-5p hsa-miR-6828-3p hsa-miR-4443 hsa-miR-519b-3p hsa-miR-6789-3p hsa-miR-6853-3p hsa-miR-548d-5p hsa-miR-942-5p hsa-miR-4441 hsa-miR-7-5p hsa-miR-206
hsa-miR-769-3p hsa-miR-16-5p hsa-miR-452-5p hsa-miR-629-5p hsa-miR-4768-3p hsa-miR-4710 hsa-miR-7853-5p hsa-miR-3942-5p hsa-miR-6775-3p hsa-miR-6780a-5p hsa-miR-7974 hsa-miR-4262 hsa-miR-1236-3p hsa-miR-6778-5p hsa-miR-5694 hsa-miR-219b-3p hsa-miR-548x-5p hsa-miR-6511a-3p hsa-miR-1470 hsa-miR-6500-5p hsa-miR-6892-3p hsa-miR-378h hsa-miR-5589-5p hsa-miR-6507-5p hsa-miR-208b-5p
hsa-miR-4735-3p hsa-miR-513a-5p hsa-miR-548az-3p hsa-miR-4649-5p hsa-miR-2467-5p hsa-miR-4756-3p hsa-miR-4489 hsa-miR-145-3p hsa-miR-3187-3p hsa-miR-7-1-3p hsa-miR-139-5p hsa-miR-548ar-5p hsa-miR-204-5p hsa-miR-195-5p hsa-miR-922 hsa-miR-4633-5p hsa-miR-3925-5p hsa-miR-6747-3p hsa-miR-6513-3p hsa-miR-219b-5p hsa-miR-641 hsa-miR-7855-5p hsa-miR-4423-5p hsa-miR-6809-5p hsa-miR-615-5p
hsa-miR-6796-5p hsa-miR-30c-2-3p hsa-miR-7154-3p hsa-miR-375-3p hsa-miR-6732-3p hsa-miR-548am-3p hsa-miR-297 hsa-miR-130b-3p hsa-miR-139-3p hsa-miR-548av-3p hsa-miR-548au-5p hsa-miR-101-3p hsa-miR-6737-5p hsa-miR-6509-5p hsa-miR-6873-5p hsa-miR-3120-3p hsa-miR-8485 hsa-miR-548aj-5p hsa-miR-3174 hsa-miR-3176 hsa-miR-4780 hsa-miR-30a-3p hsa-miR-488-3p hsa-miR-660-3p hsa-miR-548ao-5p
hsa-miR-6736-3p hsa-miR-8079 hsa-miR-526b-3p hsa-miR-320a-3p hsa-miR-6515-3p hsa-miR-143-5p hsa-miR-6760-3p hsa-miR-32-5p hsa-miR-32-3p hsa-miR-633 hsa-miR-103b hsa-miR-8087 hsa-miR-579-3p hsa-miR-4671-5p hsa-miR-582-3p hsa-miR-1912-3p hsa-miR-491-5p hsa-miR-548h-5p hsa-miR-3194-5p hsa-miR-25-5p hsa-miR-5582-3p hsa-miR-4731-5p hsa-miR-497-5p hsa-miR-6733-5p hsa-miR-197-3p
hsa-miR-6791-5p hsa-miR-3613-3p hsa-miR-4287 hsa-miR-1908-5p hsa-miR-935 hsa-miR-619-5p hsa-miR-4295 hsa-miR-615-3p hsa-miR-4654 hsa-miR-4264 hsa-miR-4774-5p hsa-miR-203a-3p hsa-miR-217-5p hsa-miR-500a-3p hsa-miR-5195-3p hsa-miR-548i hsa-miR-129-5p hsa-miR-525-5p hsa-miR-6888-5p hsa-miR-5693 hsa-miR-330-5p hsa-miR-4755-5p hsa-miR-222-3p hsa-miR-23b-5p hsa-miR-3130-5p
hsa-miR-6890-3p hsa-miR-5193 hsa-miR-4646-5p hsa-miR-6514-5p hsa-miR-301a-3p hsa-miR-548t-5p hsa-miR-449a hsa-miR-342-5p hsa-miR-452-3p hsa-miR-6878-5p hsa-miR-4423-3p hsa-miR-6830-5p hsa-miR-3925-3p hsa-miR-128-3p hsa-miR-490-3p hsa-miR-548ac hsa-miR-30d-5p hsa-miR-518d-5p hsa-miR-527 hsa-miR-4309 hsa-miR-4520-3p hsa-miR-4468 hsa-miR-6893-5p hsa-miR-23b-3p hsa-miR-5093
hsa-miR-454-3p hsa-let-7c-3p hsa-miR-4706 hsa-miR-3180 hsa-miR-4681 hsa-miR-340-5p hsa-miR-4671-3p hsa-miR-548ap-3p hsa-miR-100-5p hsa-miR-339-5p hsa-miR-4662b hsa-miR-6881-5p hsa-miR-4310 hsa-miR-3681-3p hsa-miR-4653-5p hsa-miR-301b-3p hsa-miR-3691-3p hsa-miR-586 hsa-miR-4458 hsa-miR-877-5p hsa-miR-1281 hsa-miR-3120-5p hsa-miR-4658 hsa-miR-4797-5p hsa-miR-3190-5p
hsa-miR-4453 hsa-miR-4680-3p hsa-miR-6516-5p hsa-miR-520f-3p hsa-miR-3161 hsa-miR-6835-5p hsa-let-7c-5p hsa-miR-3974 hsa-let-7g-5p hsa-miR-6832-5p hsa-miR-510-3p hsa-miR-150-5p hsa-miR-4480 hsa-miR-1260b hsa-miR-6794-5p hsa-miR-522-5p hsa-miR-4322 hsa-miR-302b-3p hsa-miR-4438 hsa-miR-3913-5p hsa-miR-378a-3p hsa-miR-1295b-5p hsa-miR-4798-5p hsa-miR-3180-3p hsa-miR-6794-3p
hsa-miR-548ay-5p hsa-miR-6134 hsa-miR-486-5p hsa-miR-3921 hsa-miR-7111-5p hsa-miR-7848-3p hsa-miR-6776-5p hsa-miR-888-5p hsa-miR-433-3p hsa-miR-149-3p hsa-miR-638 hsa-miR-6877-5p hsa-miR-6814-5p hsa-miR-300 hsa-miR-4254 hsa-miR-3117-3p hsa-miR-140-5p hsa-miR-5187-3p hsa-miR-3663-3p hsa-miR-378f hsa-miR-3605-5p hsa-miR-1343-5p hsa-miR-8083 hsa-miR-4308 hsa-miR-7849-3p
hsa-miR-4485-5p hsa-miR-1183 hsa-miR-4284 hsa-miR-3149 hsa-miR-298 hsa-miR-5586-3p hsa-miR-3140-3p hsa-miR-6760-5p hsa-miR-196a-3p hsa-miR-4430 hsa-miR-891a-3p hsa-miR-4524b-5p hsa-miR-98-5p hsa-miR-4644 hsa-miR-548f-3p hsa-miR-2115-3p hsa-miR-650 hsa-miR-6764-5p hsa-miR-4486 hsa-miR-122b-5p hsa-miR-659-3p hsa-miR-5591-3p hsa-miR-1-3p hsa-miR-1199-5p hsa-miR-548ar-3p
hsa-miR-337-5p hsa-miR-548aq-3p hsa-miR-4672 hsa-miR-8062 hsa-miR-1225-3p hsa-miR-19a-3p hsa-miR-1295b-3p hsa-miR-105-5p hsa-miR-140-3p hsa-miR-20b-5p hsa-miR-5692c hsa-let-7i-5p hsa-miR-4723-5p hsa-miR-96-5p hsa-miR-500a-5p hsa-miR-548ap-5p hsa-miR-8067 hsa-miR-320d hsa-miR-561-5p hsa-miR-590-5p hsa-miR-5003-3p hsa-miR-6871-3p hsa-miR-3665 hsa-miR-3150a-5p hsa-miR-6847-5p
hsa-miR-4770 hsa-miR-4306 hsa-miR-153-5p hsa-miR-1245b-3p hsa-miR-2467-3p hsa-miR-708-3p hsa-let-7f-5p hsa-miR-4795-5p hsa-miR-6501-5p hsa-miR-3183 hsa-miR-6788-5p hsa-miR-1289 hsa-miR-3622b-3p hsa-miR-6800-3p hsa-miR-296-3p hsa-miR-6512-3p hsa-miR-371a-5p hsa-miR-1909-3p hsa-miR-363-5p hsa-miR-520g-5p hsa-miR-3122 hsa-miR-1249-5p hsa-miR-455-5p hsa-miR-362-3p hsa-miR-4635
hsa-miR-6873-3p hsa-miR-103a-3p hsa-miR-378i hsa-miR-329-3p hsa-miR-6129 hsa-miR-5011-5p hsa-miR-3677-3p hsa-miR-383-5p hsa-miR-6784-3p hsa-miR-4506 hsa-miR-3134 hsa-miR-5590-5p hsa-miR-4496 hsa-miR-4686 hsa-miR-548e-3p hsa-miR-7114-5p hsa-miR-4427 hsa-miR-507 hsa-miR-4519 hsa-miR-892b hsa-miR-5589-3p hsa-miR-378c hsa-miR-6849-5p hsa-miR-6864-3p hsa-miR-6869-5p
hsa-miR-15b-5p hsa-miR-142-5p hsa-miR-135a-3p hsa-miR-1913 hsa-miR-7845-5p hsa-miR-765 hsa-miR-302c-3p hsa-miR-4697-5p hsa-miR-642a-3p hsa-miR-6729-5p hsa-miR-8068 hsa-miR-3198 hsa-miR-6826-5p hsa-miR-6778-3p hsa-miR-3192-5p hsa-miR-409-3p hsa-miR-5698 hsa-miR-6894-3p hsa-miR-6819-5p hsa-miR-4664-5p hsa-miR-1273h-5p hsa-miR-1914-3p hsa-miR-6751-3p hsa-miR-4286 hsa-miR-5089-5p
hsa-miR-1229-3p hsa-miR-365a-5p hsa-miR-224-5p hsa-miR-3680-3p hsa-miR-450b-3p hsa-miR-4529-5p hsa-miR-499a-5p hsa-miR-204-3p hsa-miR-1277-5p hsa-miR-656-3p hsa-miR-18b-3p hsa-miR-6781-5p hsa-miR-5190 hsa-miR-544a hsa-miR-6793-5p hsa-miR-4726-3p hsa-miR-661 hsa-miR-3606-3p hsa-miR-7852-3p hsa-miR-211-5p hsa-miR-9500 hsa-miR-181c-3p hsa-miR-4712-3p hsa-miR-1207-5p hsa-miR-6790-5p
hsa-miR-324-5p hsa-miR-4277 hsa-miR-8055 hsa-miR-6752-5p hsa-miR-6501-3p hsa-miR-526b-5p hsa-miR-3652 hsa-miR-4768-5p hsa-miR-6843-3p hsa-miR-6887-5p hsa-miR-373-3p hsa-miR-5011-3p hsa-miR-30e-5p hsa-miR-4697-3p hsa-miR-6499-3p hsa-miR-4774-3p hsa-miR-4659b-5p hsa-miR-3679-3p hsa-miR-4520-2-3p hsa-miR-4651 hsa-miR-181b-3p hsa-miR-4261 hsa-miR-513a-3p hsa-miR-4435 hsa-miR-1908-3p
hsa-miR-3622a-3p hsa-miR-3940-3p hsa-miR-190a-3p hsa-miR-3170 hsa-miR-4432 hsa-miR-4659a-3p hsa-miR-6716-5p hsa-miR-5572 hsa-miR-6839-3p hsa-miR-6856-5p hsa-miR-126-3p hsa-miR-590-3p hsa-miR-5680 hsa-miR-6870-5p hsa-miR-423-5p hsa-miR-4485-3p hsa-miR-4699-3p hsa-miR-3916 hsa-miR-95-5p hsa-miR-411-5p hsa-miR-3150b-3p hsa-miR-449b-5p hsa-miR-6820-3p hsa-miR-218-5p hsa-miR-448
hsa-miR-3191-3p hsa-miR-8053 hsa-miR-767-3p hsa-miR-3609 hsa-miR-4657 hsa-miR-3160-5p hsa-miR-1286 hsa-miR-890 hsa-miR-3667-3p hsa-miR-6770-3p hsa-miR-4279 hsa-miR-4446-5p hsa-miR-455-3p hsa-miR-6882-5p hsa-miR-548a-5p hsa-miR-103a-2-5p hsa-miR-4659b-3p hsa-miR-29a-5p hsa-miR-2278 hsa-miR-4703-5p hsa-miR-6511a-5p hsa-miR-1199-3p hsa-miR-6799-5p hsa-miR-18b-5p hsa-miR-607
hsa-miR-2113 hsa-miR-6774-5p hsa-miR-4639-3p hsa-miR-6759-5p hsa-miR-548ab hsa-miR-3169 hsa-miR-4455 hsa-miR-548bb-5p hsa-miR-27b-5p hsa-miR-6808-5p hsa-miR-7157-5p hsa-miR-4302 hsa-miR-6717-5p hsa-miR-27a-5p hsa-miR-4769-5p hsa-miR-4283 hsa-miR-423-3p hsa-miR-4668-5p hsa-miR-6833-3p hsa-miR-146b-3p hsa-miR-3121-3p hsa-miR-216b-3p hsa-miR-3661 hsa-miR-6851-5p hsa-miR-6862-3p
hsa-miR-663a hsa-miR-27b-3p hsa-miR-181b-5p hsa-miR-877-3p hsa-miR-130a-3p hsa-miR-642b-3p hsa-miR-23c hsa-miR-6838-5p hsa-miR-3688-5p hsa-miR-6508-5p hsa-miR-4767 hsa-miR-2355-3p hsa-miR-744-3p hsa-miR-4763-5p hsa-miR-374b-5p hsa-miR-4452 hsa-miR-4778-3p hsa-miR-4649-3p hsa-let-7b-5p hsa-miR-3654 hsa-miR-1321 hsa-miR-6876-5p hsa-miR-4687-3p hsa-miR-3681-5p hsa-miR-548aa
hsa-miR-3612 hsa-miR-6809-3p hsa-miR-548ae-5p hsa-miR-2276-5p hsa-miR-3190-3p hsa-miR-616-3p hsa-miR-3692-3p hsa-miR-378d hsa-miR-1243 hsa-miR-1205 hsa-miR-520a-5p hsa-miR-8081 hsa-miR-429 hsa-miR-4291 hsa-miR-551b-5p hsa-miR-370-5p hsa-miR-3173-3p hsa-miR-329-5p hsa-let-7d-5p hsa-miR-1305 hsa-miR-6165 hsa-miR-422a hsa-miR-6835-3p hsa-miR-636 hsa-miR-299-3p
hsa-miR-29b-2-5p hsa-miR-3689b-3p hsa-miR-759 hsa-miR-6766-5p hsa-miR-302c-5p hsa-miR-34c-5p hsa-miR-518a-5p hsa-miR-7854-3p hsa-miR-520a-3p hsa-miR-5007-5p hsa-miR-512-3p hsa-miR-4282 hsa-miR-4425 hsa-miR-567 hsa-miR-141-5p hsa-miR-4536-5p hsa-miR-5196-5p hsa-miR-1206 hsa-miR-1343-3p hsa-miR-6745 hsa-miR-6867-3p hsa-miR-5010-3p hsa-miR-6507-3p hsa-miR-548n hsa-miR-8065
hsa-miR-548ax hsa-miR-6779-5p hsa-miR-4289 hsa-miR-6756-3p hsa-miR-4265 hsa-miR-196b-5p hsa-miR-6854-5p hsa-miR-513b-5p hsa-miR-5088-5p hsa-miR-3691-5p hsa-miR-6786-5p hsa-miR-365b-5p hsa-miR-4759 hsa-miR-1252-5p hsa-miR-192-5p hsa-miR-613 hsa-miR-215-5p hsa-miR-7-2-3p hsa-miR-642b-5p hsa-miR-494-3p hsa-miR-519d-3p hsa-miR-4524a-3p hsa-miR-1537-3p hsa-miR-548a-3p hsa-miR-7161-5p
hsa-miR-6883-3p hsa-miR-183-5p hsa-miR-8085 hsa-miR-548j-5p hsa-miR-208b-3p hsa-miR-302f hsa-miR-6511b-3p hsa-miR-520d-5p hsa-miR-4773 hsa-miR-1265 hsa-miR-4500 hsa-miR-4303 hsa-miR-320b hsa-miR-4467 hsa-miR-3617-5p hsa-miR-493-3p hsa-miR-200c-3p hsa-miR-3915 hsa-miR-183-3p hsa-miR-548z hsa-miR-3689a-3p hsa-miR-6124 hsa-miR-342-3p hsa-miR-532-3p hsa-miR-4691-5p
hsa-miR-3671 hsa-miR-3116 hsa-miR-519a-5p hsa-miR-6758-3p hsa-miR-4733-5p hsa-miR-6891-5p hsa-miR-450a-1-3p hsa-miR-4696 hsa-miR-8082 hsa-miR-6841-3p hsa-miR-9-3p hsa-miR-4779 hsa-miR-30c-5p hsa-miR-3923 hsa-miR-92b-5p hsa-miR-124-3p hsa-miR-548at-5p hsa-miR-8088 hsa-miR-4739 hsa-miR-372-5p hsa-miR-196a-5p hsa-miR-106a-5p hsa-miR-30d-3p hsa-miR-1208 hsa-miR-6765-5p
hsa-miR-4510 hsa-miR-589-3p hsa-miR-143-3p hsa-miR-653-3p hsa-miR-4505 hsa-miR-1238-3p hsa-miR-2276-3p hsa-miR-4680-5p hsa-miR-524-5p hsa-miR-6739-5p hsa-miR-376b-3p hsa-miR-548o-5p hsa-miR-6504-3p hsa-miR-149-5p hsa-miR-122-3p hsa-miR-4799-5p hsa-miR-495-3p hsa-miR-5692a hsa-miR-4716-5p hsa-miR-335-3p hsa-miR-3160-3p hsa-miR-4638-5p hsa-miR-1268b hsa-miR-548c-3p hsa-miR-6511b-5p
hsa-miR-4683 hsa-miR-4713-3p hsa-miR-664a-3p hsa-miR-1268a hsa-miR-3928-3p hsa-miR-10a-5p hsa-miR-3178 hsa-miR-31-5p hsa-miR-5579-3p hsa-miR-4292 hsa-miR-6847-3p hsa-miR-302d-3p hsa-miR-6821-5p hsa-miR-182-5p hsa-miR-548aq-5p hsa-miR-6840-3p hsa-miR-6787-5p hsa-let-7e-5p hsa-miR-548aw hsa-miR-6884-5p hsa-miR-3165 hsa-miR-555 hsa-miR-620 hsa-miR-146a-3p hsa-miR-4534
hsa-miR-3074-5p hsa-miR-199a-5p hsa-miR-520b-3p hsa-miR-7976 hsa-miR-634 hsa-miR-4749-5p hsa-miR-1245a hsa-miR-548an hsa-miR-5683 hsa-miR-548d-3p hsa-miR-3164 hsa-miR-3672 hsa-miR-936 hsa-miR-1237-5p hsa-miR-15a-5p hsa-miR-107 hsa-miR-4514 hsa-miR-6805-3p hsa-miR-6754-3p hsa-miR-5590-3p hsa-miR-3714 hsa-miR-4692 hsa-miR-26b-5p hsa-miR-106b-5p hsa-miR-875-3p
hsa-miR-4784 hsa-miR-6868-3p hsa-miR-144-3p hsa-miR-1304-5p hsa-miR-6807-3p hsa-miR-3650 hsa-miR-3678-3p hsa-miR-6083 hsa-miR-4689 hsa-miR-5787 hsa-miR-4716-3p hsa-miR-4663 hsa-miR-6514-3p hsa-miR-4684-5p hsa-miR-635 hsa-miR-411-3p hsa-miR-3941 hsa-miR-154-5p hsa-miR-1976 hsa-miR-4643 hsa-miR-1910-3p hsa-miR-3646 hsa-miR-548au-3p hsa-miR-6750-5p hsa-miR-548t-3p
hsa-miR-18a-5p hsa-miR-1252-3p hsa-miR-623 hsa-miR-4294 hsa-miR-22-3p hsa-miR-6797-3p hsa-miR-378e hsa-miR-5688 hsa-miR-412-3p hsa-miR-335-5p hsa-miR-6865-3p hsa-miR-371b-5p hsa-miR-4258

microRNA set: GDP binding (GO:0019003)
